PD231718
Homo sapiens, Probes & Drugs

Targets (5):
- AMPC: biochemical pActivity 5.3
- FFP: biochemical pActivity 5.0
- HTT (huntingtin): biochemical pActivity 4.65
- KDM4E (lysine demethylase 4E): biochemical pActivity 4.4
- LEF: biochemical pActivity 5.0
